Vagina absence of
Homo sapiens, Enrichr library Rare Diseases GeneRIF ARCHS4 Predictions

Set type: genes associated with a disease
Resource: https://www.ncbi.nlm.nih.gov/gene/about-generif

Genes (200):
PGPEP1, WNT5A, SOCS5, SH3PXD2A, NOMO2, ADM, CRIM1, COBLL1, CTNND1, NFE2L2, TANC1, ITPRIPL2, PSG5, FNIP2, MKX, HOXA13, SLC39A7, DRAM1, SHROOM3, LAD1, H6PD, B4GALT1, OSMR, F10, TJP2,
BCAR3, CKAP4, COL6A3, FBLIM1, SEMA4G, SLC4A4, P4HB, IL13RA1, PARVA, SLC12A4, NFAT5, CLDN16, CITED2, FAM114A1, NPC1, EHD2, SDC1, ZDHHC5, CALD1, CFI, CAST, COL27A1, TNFRSF11B, SERINC2, GREM1,
KLF5, GK, NFIC, LGR5, SASH1, LAMB2, TGFBR3, SLC38A2, COL12A1, MYO1C, CXCL3, MXRA5, FRMD6, RREB1, NFKBIZ, SDC4, DSP, NDST1, FNDC3B, FGF5, SEC24D, HDLBP, DDR2, EVC, NIBAN2,
ATP13A3, TBX3, HNF4A, GATA4, IRS1, MYLK, TMBIM1, PAPSS2, CCDC71L, CLDN1, SLC35F5, FKBP9, AFF4, TRNP1, BMPR2, CPD, CYB5R3, PTGS2, ATP2B4, NOMO1, SLC9A1, PERP, ERGIC1, KIF13A, FLNB,
KIAA1217, EXT1, ATRN, PLD1, ATP8B1, MYADM, CXCL1, BCL2L2, SLC39A14, SGPP2, ELF3, PXDC1, SEC23A, LAMC1, IL1A, CNOT12, MYOF, SRC, IRF6, LPP, FN1, DOP1B, TINAGL1, DCBLD1, TWIST2,
NIPAL2, HPN, IL1R1, TFAP2A, MYO1B, TMEM181, KANK1, CREB3L2, HOXA11, SNX9, CD151, NKX3-1, SERPINA5, SPATA20, ZC3H12A, ANXA4, CEACAM7, USP53, VEGFC, ADAMTS1, COL16A1, SSTR1, RHOBTB3, ELL2, LMO7,
IER3, BCAM, STEAP2, TMEM63B, THBS1, CWH43, LIMA1, PTPRK, RRBP1, TNS3, ARHGEF37, ERBB3, TRIB1, OSR2, SNX33, TMEM45B, FOXA1, RAB11FIP5, GATA6, ARHGEF12, LRP5, PRB1, EPN3, CREB3L1, SPON2,
CDC42BPB, TCIM, SETD7, KIF1C, ATP2C1, TRIM56, FILIP1L, LTBR, ITGA2, NFE2L1, APOL1, MICALL1, SERPINB2, C1orf116, EHF, SERPINA3, DSC2, DSEL, JUP, PLXNB2, NHSL3, VASN, AGPAT3, IRAK2, MYO1D
